# NPK76-II-72-1_PC-3

Organism: Homo sapiens
Source: Harmonizome dataset LINCS Kinativ Kinase Inhibitor Bioactivity Profiles
Set type: chemical bioactivity profile
Association: kinase-chemical bioactivity profile associations by percent inhibition of kinase by small molecule in cell line
Measurement: chemical bioactivity

Positive association (1):
PTK2

Negative association (4):
- MAPK14 (mitogen-activated protein kinase 14)
- YES1 (YES proto-oncogene 1, Src family tyrosine kinase)
- SRC (SRC proto-oncogene, non-receptor tyrosine kinase)
- FYN (FYN proto-oncogene, Src family tyrosine kinase)
